Organism: Caenorhabditis elegans
Source: Gene Ontology annotations
Aspect: biological process
Evidence codes: IBA biological aspect of ancestor

Genes annotated directly (2):
- erm-1 (Moesin/ezrin/radixin homolog 1): involved in, IBA
- nfm-1 (FERM domain-containing protein): involved in, IBA

Further genes annotated to more specific terms (46):
atg-7 atx-2 blos-1 blos-2 blos-4 cdkl-1 daf-2 dpl-1 dsbn-1 dyf-5 efl-1 epg-2 epg-3 epg-4 epg-5 F26F2.7 glo-2 grdn-1 knl-3 lgg-1 lin-44 mapk-15 mutd-1 ndc-80 npp-21
nubp-1 osm-3 pab-1 panl-3 rab-28 ragc-1 ran-3 rbg-1 rod-1 rsks-1 sds-22 snpn-1 sop-2 spdl-1 szy-20 tbc-12 ttx-1 unc-116 xrn-1 Y67D2.5 zyg-1

GO term: regulation of organelle assembly
Any process that modulates the frequency, rate or extent of organelle assembly.
Identifier: GO:1902115
Parent terms: is a regulation of organelle organization; is a regulation of cellular component biogenesis
Regulates: regulates organelle assembly
Child terms with annotated genes: regulation of cytoplasmic mRNA processing body assembly (3); regulation of centriole replication (3); regulation of spindle assembly (7); regulation of kinetochore assembly (4); regulation of cilium assembly (11); negative regulation of organelle assembly (9); positive regulation of organelle assembly (23); regulation of gut granule assembly (7); regulation of autophagosome assembly (11)
